# uptake

Organism: Homo sapiens
Source: Harmonizome dataset GeneRIF Biological Term Annotations
Set type: biological term
Association: gene-biological term associations from literature-supported statements describing functions of genes
Measurement: association by literature curation

The directed movement of some substance from outside of a cell into the cytoplasmic compartment. This may occur via transport across the plasma membrane or via endocytosis. (Gene Ontology, GO_0098657)

Genes (533):
FCGR2B, MRS2, SLC36A1, SYK, SP1, TAC3, SHC1, SLC10A2, MB, TRPA1, CHRM1, ALB, CXADR, ICAM1, SLC22A11, HAMP, RETN, TIGAR, CNNM2, GH1, ALPL, SLCO1B1, DAAM1, SLC28A1, TLR2,
FGA, ACAT1, MBL3P, F2RL1, PRL, MEF2A, MPO, HK2, SLC2A2, PCNA, GZMB, ESR2, HMGB1, PRKN, PRMT1, SUMF1, SLC46A1, CADPS2, NOS1, CXCL12, F3, GCK, GPR37, HPSE, LIPG,
NR1H3, MIR223, OPTN, STEAP2, TP53, ABCC1, PTEN, TSHR, SORL1, RPSA, INSR, CDC50A, GULP1, CLU, SCARA3, SFTPA1, ADIPOQ, ATP2C1, LEP, MT2A, F10, CAMK2G, MAPK8, MAPK3, HPRT1,
CLTC, RPE65, RAC1, PLD1, ACO1, F8, SLC7A11, DCN, SLC5A6, SLC29A2, IKZF1, SNCA, TRDN, MEDAG, PDGFRB, SLC25A23, CYTH1, APOA1, VCL, HFE, SST, MKI67, SLC22A9, RRAD, SRC,
SLC39A14, SLC15A1, HNRNPA1, NR1H4, FTMT, CHUK, MEF2D, DCTN1, MFN2, PRKAG2, AQP9, HSD11B1, SLC6A9, MAPK14, LMBR1L, SLC16A2, HBG2, DEFB103A, LDLR, PRNP, LCN2, SLC52A3, AIF1, MIR185, SLC4A4,
VDAC2, IL10, GNLY, CPPED1, SLC1A2, SLC10A1, GPC1, SCARB1, ACE, SDC2, HAVCR1, EEA1, HMGCR, SLC22A16, SLC16A10, MBL2, GPM6B, ABL1, CTNNB1, FOLH1, RBP4, CLCN5, HSPG2, SLC6A19, TTR,
TXNIP, SLC28A2, PIGR, PLA2G10, CD4, TRPM1, PIP4P1, ADORA2A, GIP, ELANE, SOD3, SLC1A3, ORAI1, SLC7A1, SLC7A2, POU1F1, SLC17A3, NR0B2, ABCB1, MICU1, MRC2, CD36, VAPB, AP2M1, SLC20A1,
CALHM1, POU5F1, STIM1, HPX, APP, SHBG, HDAC3, SLC1A1, ANTXR2, TLR4, SLC17A9, SLC25A28, SLCO2B1, ASGR1, SLC5A1, SLC2A3, ERBB2, FABP1, BACH1, TRPV6, SRA1, FPR3, HSP90B1, SLC6A5, LETM1,
G6PC1, RBP1, ELOB, NAMPT, PPARG, ITGB3, SOD2, FCGR2A, C6orf89, HDAC1, TLR3, PID1, TFAP2B, NHERF2, ADORA1, FTL, CCL2, SFTPD, SLC52A2, SLC13A3, SLC25A24, SLC52A1, SLC51A, ITGB2, BRCA2,
JAK2, CDC42BPA, HIF1A, BDKRB2, FGFR3, SERPINA1, ATP1B1, DEFB4A, RAB43, OLR1, SLC2A1, CHGA, C3, ATP12A, FABP5, USF1, IRS2, NDUFA2, MAP4K4, SLC31A1, PCSK9, APOL1, TERF2, TTF1, FGF21,
ABCC2, ACSS2, PLEKHG4, BRAF, PDZK1, IGFBP3, CYBRD1, CYP2C9, SLC22A3, TLR9, SLCO1A2, HTR1A, GLUD2, SREBF1, SLC22A1, FMNL1, TRPC3, KRAS, CFL1, MEGF10, ITGB1, ASGR2, LY75, ELOC, EPO,
CALCA, PRKCB, HPR, ABCB6, NPPB, CUBN, CAV3, ATP13A2, PLAGL1, GSK3B, PGR, CD46, PSEN2, GRIK5, SLC26A4, ADRB2, PNPLA2, SLC18A1, MET, SGK1, KSR1, SLC31A2, CD81, SLC24A3, TLR6,
TFPI, B2M, HRC, VDR, CXCL16, AKT1, FLOT1, PRKD3, MMP14, SLC9A3, PRKCE, FLOT2, HP, SLN, DMPK, HRAS, FOLR1, NHERF1, SLC40A1, SLC5A7, LYVE1, CRAT, P2RX7, NOD2, SLC23A2,
NR5A2, FCGRT, CP, HMOX1, SLC6A3, SLC27A6, ERVW-1, CAV1, BDKRB1, RHOA, SLC22A8, VWF, SLC25A11, HLCS, ITGAM, PRKAG3, MSTN, TF, AGPS, INS, SLC6A2, SORT1, VLDLR, CD9, SLC6A8,
AGER, MICU2, EGFR, MSR1, ABCA3, SLC5A5, SELE, RPS6KB1, MIR96, CNTFR, TRPM7, SLC22A12, APOE, ITGAV, POU2F2, ABCC4, RXRA, FGF23, ACKR2, SLC3A2, CLEC7A, MYLIP, SLC2A5, IAPP, ARF6,
SLC22A6, MAPK9, SLC1A5, NOX4, SCARA5, TNF, SAA1, GJA1, CFTR, HTT, RAG2, SLC11A2, SLC2A4, ESR1, GLI1, PRKAB1, KDR, STARD7, POU2F1, UBE2D1, LRPAP1, VEGFA, SIRT1, PPARA, ATP2A2,
MTHFR, DKK1, DHCR24, CENPF, SLC7A5, ZEB1, SLC19A1, SLC44A1, TPO, EDIL3, MGAT5, GCG, CD14, MLXIP, PROM1, ABAT, MIR25, IRS1, IGF1, HRG, SDC4, CFH, APOH, PRKAA1, CRP,
NUMB, STRA6, PDIA3, PPARD, CYP2J2, MIF, FCGR3B, APOC3, YWHAB, HTN3, LRRK2, PIK3CA, VAV2, PLN, HSPA8, PTH, S100B, CASP3, TNFSF10, S100A11, CETP, RAB5A, ARRB2, TRPV5, HTR7,
PTAFR, SREBF2, GLS, PLIN2, ACKR3, SOD1, CAPN10, CXCR1, APOC1, TGFB1, TNFSF15, LDLRAP1, ARSA, BRCA1, PTTG1IP, PAWR, SLC23A1, SLC22A5, XDH, SLC27A4, RFTN1, MLX, SLC25A25, SLCO1B3, BMP2,
LRP6, CLEC4G, MAPK12, TFRC, SLC26A2, SLC27A1, CST7, MAPK1, SSTR2, SLC19A3, SERPINE1, SLC29A1, UCP2, A2M, SLC19A2, MLYCD, CD163, SLC16A1, HSPA4, GALC, CXCR4, CEACAM3, SLC12A5, SLC6A4, AHSG,
OSBPL9, MIR93, USF2, TFR2, CYBB, NOD1, CASR, DAB2, MAPT, AGL, ABCA1, SLC39A4, SLC15A2, CPM, SLC51B, SLC22A2, TG, TK1, MCU, MTOR, GGT1, CXCL8, CD209, NPC1L1, CD320,
LPL, LRP1, ATP4B, GIPC1, UCP3, IL6, ACSL1, ANGPTL4
